Organism: Mus musculus
Source: MSigDB 2026.2.Mm, GO molecular function

Members (5):
Aox1, Adh7, Aox4, Aox3, Aox2

Gene list: GOMF_ALDEHYDE_OXIDASE_ACTIVITY
aldehyde oxidase activity
Exact source: GO:0004031
